GO term: pyrimidine nucleotide import into mitochondrion
Species: Dictyostelium discoideum
Database: Gene Ontology annotations
Description: The process in which a pyrimidine nucleotide is transported across the mitochondrial inner membrane, into the mitochondrial matrix.
Identifier: GO:1990519
Synonyms: mitochondrial pyrimidine nucleotide import
Parent terms: is a pyrimidine nucleotide transport; is a pyrimidine-containing compound transmembrane transport; is a nucleotide transmembrane transport
Aspect: biological process
Evidence codes: IBA biological aspect of ancestor

Genes annotated directly (1):
- rimA (mitochondrial substrate carrier family protein): involved in, IBA
